Kidney-L3-Proximal Tubule Epithelial Segment 1
Homo sapiens, Enrichr library Azimuth 2023

Set type: marker genes of a cell type
Resource: https://azimuth.hubmapconsortium.org/

Genes (9):
- ACMSD (aminocarboxymuconate semialdehyde decarboxylase)
- SLC17A1 (solute carrier family 17 member 1)
- SLC28A1 (solute carrier family 28 member 1)
- SLC36A2 (solute carrier family 36 member 2)
- SLC13A1 (solute carrier family 13 member 1)
- PAH (phenylalanine hydroxylase)
- PLG (plasminogen)
- AGXT2 (alanine--glyoxylate aminotransferase 2)
- SLC34A1 (solute carrier family 34 member 1)
